# RAD21

Organism: Homo sapiens
Source: miEAA, NPInter mature

microRNAs (95):
hsa-miR-4252, hsa-miR-25-3p, hsa-miR-7-2-3p, hsa-miR-500a-3p, hsa-miR-633, hsa-miR-524-3p, hsa-miR-3185, hsa-miR-29a-3p, hsa-miR-196a-3p, hsa-miR-2113, hsa-miR-18b-3p, hsa-miR-362-3p, hsa-miR-23b-3p, hsa-miR-499a-3p, hsa-miR-1911-3p, hsa-miR-943, hsa-miR-577, hsa-miR-3136-5p, hsa-miR-4302, hsa-miR-3148, hsa-miR-1910-5p, hsa-miR-7-1-3p, hsa-miR-101-3p, hsa-miR-23a-3p, hsa-miR-130a-3p,
hsa-miR-1252-5p, hsa-miR-641, hsa-miR-126-3p, hsa-miR-1278, hsa-miR-502-3p, hsa-miR-377-3p, hsa-miR-30d-3p, hsa-miR-29c-3p, hsa-miR-514a-3p, hsa-miR-33a-3p, hsa-miR-181d-5p, hsa-miR-32-3p, hsa-miR-548c-3p, hsa-miR-3171, hsa-miR-181c-3p, hsa-miR-3154, hsa-miR-1288-3p, hsa-miR-30a-3p, hsa-miR-1299, hsa-miR-329-3p, hsa-miR-874-3p, hsa-miR-421, hsa-miR-3130-3p, hsa-miR-1324, hsa-miR-433-3p,
hsa-miR-367-3p, hsa-miR-3189-3p, hsa-miR-29b-2-5p, hsa-miR-92a-1-5p, hsa-miR-520d-3p, hsa-miR-3133, hsa-miR-3126-3p, hsa-miR-514b-3p, hsa-miR-1-3p, hsa-miR-212-3p, hsa-miR-2053, hsa-miR-26b-3p, hsa-miR-342-3p, hsa-miR-501-3p, hsa-miR-181a-3p, hsa-miR-507, hsa-miR-875-3p, hsa-miR-1248, hsa-miR-4262, hsa-miR-1283, hsa-miR-593-3p, hsa-miR-3065-3p, hsa-miR-208b-3p, hsa-miR-16-2-3p, hsa-miR-589-3p,
hsa-miR-3121-3p, hsa-miR-1322, hsa-miR-196b-3p, hsa-miR-132-3p, hsa-miR-543, hsa-miR-1305, hsa-miR-2054, hsa-miR-487a-3p, hsa-miR-195-3p, hsa-miR-181b-5p, hsa-miR-155-3p, hsa-miR-30e-3p, hsa-miR-92b-3p, hsa-miR-767-3p, hsa-miR-208a-3p, hsa-miR-2115-3p, hsa-miR-363-3p, hsa-miR-1243, hsa-miR-206, hsa-miR-18a-3p
